Organism: Caenorhabditis elegans
Source: WormBase anatomy annotations

Genes expressed here (24):
- ace-2 (Carboxylic ester hydrolase): WBPaper00049020
- acr-2 (Acetylcholine receptor subunit beta-type acr-2): WBPaper00060815 | enriched, WBPaper00061340; WBPaper00061651; WBPaper00066550
- acr-5 (Acetylcholine receptor subunit alpha-type acr-5): WBPaper00060815
- ceh-17 (Homeobox protein ceh-17): WBPaper00004283
- ceh-20 (Homeobox protein ceh-20): WBPaper00060123 | enriched, WBPaper00061340
- ceh-44 (Homeobox protein cut-like ceh-44): WBPaper00060123 | enriched, WBPaper00061340
- ceh-48 (One cut domain family member): WBPaper00060123 | enriched, WBPaper00061340
- cfi-1 (AT-rich interactive domain-containing protein cfi-1): WBPaper00051453 | enriched, WBPaper00066550
- cho-1 (High-affinity choline transporter 1): WBPaper00049020 | enriched, WBPaper00061651
- crim-1 (Cysteine-rich motor neuron 1 protein;Cysteine-rich motor neuron 1 protein-like): WBPaper00031016
- dbl-1 (Protein dbl-1): WBPaper00003401
- efn-2 (Ephrin RBD domain-containing protein): WBPaper00044067
- exc-7 (RRM domain-containing protein): WBPaper00058767 | enriched, WBPaper00061340; WBPaper00061651
- flp-3 (TPLGTMRF-amide): WBPaper00060815
- lin-39 (Homeobox protein lin-39): WBPaper00059042; WBPaper00060123; WBPaper00062521 | enriched, WBPaper00061340; WBPaper00066550
- lin-41 (Protein lin-41): WBPaper00061922
- mab-5 (Homeobox protein mab-5): WBPaper00060123; WBPaper00062521 | enriched, WBPaper00061340
- nmgp-1 (Neuronal Membrane GlycoProtein): WBPaper00062210
- unc-129 (BMP-like protein unc-129): WBPaper00003139; WBPaper00041192; WBPaper00051453 | enriched, WBPaper00061651; WBPaper00066550
- unc-17 (Vesicular acetylcholine transporter unc-17): WBPaper00049020 | enriched, WBPaper00061340; WBPaper00061651; WBPaper00066550
- unc-3 (Transcription factor unc-3): WBPaper00059042 | enriched, WBPaper00061340; WBPaper00061651
- unc-62 (Homeobox protein unc-62): WBPaper00060123 | enriched, WBPaper00061340; WBPaper00061651
- unc-8 (Degenerin unc-8): WBPaper00060815 | enriched, WBPaper00061340; WBPaper00066550
- vab-7 (Homeobox protein vab-7): WBPaper00005153; WBPaper00060123 | enriched, WBPaper00061340; WBPaper00061651

Genes expressed here: WBPaper00060123 (15):
- ceh-82 (Homeobox domain-containing protein)
- ceh-18 (Homeobox protein ceh-18;POU domain protein)
- nsy-7 (Transcription factor nsy-7)
- ceh-21 (Homeobox protein ceh-21)
- ceh-39 (Homeobox protein ceh-39)
- ceh-88 (Homeobox domain-containing protein)
- ceh-89 (Homeodomain-only protein)
- ceh-30 (Homeobox protein ceh-30)
- zfh-2 (Zinc Finger and Homeobox;Zinc finger homeobox protein 4;Zinc finger protein)
- vab-3 (Paired box protein 6 homolog)
- ceh-41 (Homeobox domain-containing protein)
- ceh-100 (Homeobox domain-containing protein)
- ceh-38 (Homeobox protein ceh-38;One cut domain family member)
- ceh-74 (Homeobox domain-containing protein)
- ceh-58 (Homeobox domain-containing protein)

Genes expressed here: enriched, WBPaper00061340 (349):
him-4, ttr-6, pitr-4, atf-2, cysl-1, M03E7.1, T25D10.4, Y116F11A.6, T04F8.9, C17H11.6, F11E6.10, gly-2, F47B8.3, tent-5, C50F4.6, nlf-1, C16C10.1, F59B2.9, F39B2.3, K10G4.5, vab-2, srab-13, cutl-3, T14G11.1, Y73B6BL.27,
unc-24, egl-21, Y47G6A.31, stg-2, F41H10.1, F28F9.2, T05B11.7, prkl-1, Y17D7C.1, blos-8, nep-21, F15D4.4, dgn-1, unc-71, glr-5, vti-1, srxa-1, gpa-9, R12B2.8, jkk-1, C17E4.10, sad-1, lin-14, fbxa-152, hbl-1,
ipla-7, far-2, fbxb-95, F38G1.3, sago-1, F01G4.4, C38D4.7, pal-1, F46C5.2, adr-1, bar-1, cpg-8, smp-1, ZK813.4, ccdc-149, mcp-1, C44C10.5, lron-9, ZC581.10, mab-20, F18A11.5, K05G3.1, ZK721.3, arrd-18, sdn-1,
kin-1, lgc-46, seb-3, Y49E10.16, del-1, tbc-7, F16B4.7, pde-4, F07C6.4, fbxb-78, sbt-1, lbp-3, Y54G2A.26, Y64G10A.7, Y54G2A.11, hum-5, mig-13, apm-3, hlh-13, nhx-5, C42D4.18, asp-9, Y106G6G.4, Y54E10BL.3, M60.7,
F16B3.3, ndx-1, ttyh-1, anoh-2, mcu-1, lgc-47, T25B9.3, prdx-2, C48B4.3, cest-19, eak-3, frm-10, eak-6, F46G11.4, F14F7.5, F15G9.1, zmp-5, fbxa-167, R02F2.1, ZK938.1, Y47A7.2, F28E10.1, col-90, pxn-1, ttbk-3,
hlh-2, rab-37, F56F10.2, F11F1.1, F09G8.5, F08G12.5, ncx-5, nssp-57, let-23, rpm-1, gtnt-3, gtnt-49, ZC449.4, ilys-4, C18D4.6, F52B10.3, pigx-1, unc-26, mnr-1, Y25C1A.2, F10C2.3, C49C3.8, attf-4, sqt-2, F38B6.6,
unc-40, bkip-1, fbxb-77, mex-3, unc-130, arrd-28, F07A5.4, oxy-5, fbxb-37, acr-14, R02D5.1, hda-11, lbp-1, F55C10.5, C45B2.6, W08A12.3, nlp-57, rab-6.1, unc-4, M176.5, ZC21.10, Y17D7C.6, aqp-8, axl-1, arrd-13,
tag-68, C17H12.10, cwn-1, pgp-10, cpg-4, K09F6.13, F48E3.6, F22F1.2, magu-3, cla-1, elt-1, C56G2.4, unc-46, rimb-1, ugt-50, asp-4, Y57G11C.22, F21A9.2, lon-2, Y72A10A.1, sulp-8, F34D10.3, C50E3.6, his-35, unc-10,
F38B2.4, F59B2.8, twk-17, F53B1.3, Y67H2A.10, mps-2, F31D4.8, F46H5.3, F32D8.15, F11C1.10, EGAP4.1, mpz-1, Y73F8A.5, F59F5.5, C17H11.5, T08D10.5, unc-38, Y51H4A.1, calf-1, F32D8.8, F15G9.5, C31H5.5, Y105C5A.1268, lgc-37, his-41,
F42A9.9, egl-1, unc-79, madf-11, T27E4.1, oig-1, npr-2, frm-3, jac-1, F54F7.8, C32B5.18, ptp-3, glb-15, twk-13, C56G2.5, abts-3, add-1, syd-9, hot-2, ceh-6, W01C8.5, C03H5.6, oma-2, F15G9.6, gpa-8,
C01H6.3, pes-7, unc-6, K01A2.4, gpa-7, hlh-14, tmem-132, eyg-1, mab-9, ora-1, sto-2, hinf-1, B0198.3, unc-14, srw-73, gpd-4, frpr-16, kca-1, mec-7, acr-9, ceh-13, T05F1.11, pct-1, C56E6.2, lin-5,
Y34D9A.8, msh-5, C09F5.3, syd-1, arrd-17, unc-58, W09G12.9, C05E11.3, Y106G6G.2, spe-47, F02A9.7, cah-6, R05D3.9, K08F11.1, hint-3, fbxc-48, Y45F3A.1, max-1, mec-9, ric-19, dma-1, gtnt-48, C24H12.1, gbb-1, arl-1,
cnnm-3, pacs-1, F54F12.2, unc-75, lron-11, K03B8.6, hot-8, atat-2, cdk-5, nssp-84, his-37, Y47H10A.4, Y39B6A.7, unc-5, F32D1.3, pqn-22, K08C9.5, cpsf-3, C54G4.5, nmtn-1, C14A11.6, arrd-6, phac-1, tig-2, tppp-1,
K10B4.1, twk-46, C03A3.1, Y66C5A.1, ZK673.11, uev-1, abhd-14, C39D10.11, Y41C4A.12, F11C1.7, Y67A10A.3, iglr-1, T25F10.3, bam-2, unc-25, iglr-3, F29B9.12, rpy-1, lgc-30, E02A10.3, T07D10.1, T10B10.4, lin-1, egl-46

Genes expressed here: enriched, WBPaper00061340; WBPaper00061651 (90):
- acc-4 (Acetylcholine-gated ion channel acc-4;Ligand-Gated ion Channel)
- acr-12 (AcetylCholine Receptor)
- agr-1 (Agrin)
- arrd-26 (Arrestin C-terminal-like domain-containing protein)
- C08G9.1 (Activin_recp domain-containing protein)
- C24A3.2 (Neuropeptide-like peptide 36)
- C29H12.6 (uncharacterized protein)
- cdka-1 (Cyclin-dependent kinase 5 activator 1)
- cle-1 (Collagen alpha-1(XVIII) chain;Endostatin domain-containing protein;Fibronectin type-III domain-containing protein)
- clip-1 (CAP-Gly domain-containing linker protein 1 homolog)
- cls-3 (Protein CLASP-3)
- cpx-1 (Putative complexin-1)
- cutl-15 (ZP domain-containing protein)
- F08G5.3 (BMERB domain-containing protein;Mnd1 domain-containing protein)
- F11C1.4 (Lipid droplet-associated hydrolase)
- F32B4.5 (KCTD8/12/16 H1 domain-containing protein)
- F32B5.7 (Glycine-rich domain-containing protein 1;VWFD domain-containing protein)
- F54E4.4 (ShKT domain-containing protein)
- F57B7.2 (SCP domain-containing protein)
- flp-11 (SPLDEEDFAPESPLQ-amide)
- flp-18 (SVPGVLRF-amide 3)
- frm-1 (Moesin/ezrin/radixin homolog 1)
- frm-8 (FERM and PDZ domain-containing protein 4)
- frpr-13 (G-protein coupled receptors family 1 profile domain-containing protein)
- gab-1 (Gamma-aminobutyric acid receptor subunit beta)
- gcy-28 (Receptor-type guanylate cyclase gcy-28)
- goa-1 (Guanine nucleotide-binding protein G(o) subunit alpha)
- gopc-1 (Golgi-associated PDZ and coiled-coil motif-containing protein)
- gpc-2 (G protein gamma domain-containing protein)
- gpr-158 (G-protein coupled receptors family 3 profile domain-containing protein)
- H14E04.2 (Winged helix-turn-helix domain-containing protein)
- hecw-1 (E3 ubiquitin-protein ligase hecw-1)
- hlh-17 (Helix-loop-helix protein 17)
- hlh-32 (BHLH domain-containing protein)
- hmg-11 (HMG)
- jip-1 (JNK-interacting protein 1;PID domain-containing protein)
- K01A11.1 (Spaetzle domain-containing protein)
- K07C11.7 (Calcineurin-like phosphoesterase domain-containing protein;UPF0046 protein K07C11.7)
- K09F6.10 (DNA-directed DNA polymerase)
- K09F6.9 (Major sperm protein)
- lec-3 (32 kDa beta-galactoside-binding lectin lec-3;Galectin;gaLECtin)
- lfi-1 (Rootletin-like coiled-coil domain-containing protein)
- lgc-31 (Neur_chan_memb domain-containing protein;Neurotransmitter-gated ion-channel transmembrane domain-containing protein)
- lgc-33 (Neurotransmitter-gated ion-channel ligand-binding domain-containing protein)
- lim-9 (LIM domain protein;LIM zinc-binding domain-containing protein;Protein espinas)
- mihp-1 (MIP-1-5)
- nssp-12 (Neuropeptide-Like Protein)
- nssp-20 (Activin_recp domain-containing protein)
- nssp-60 (UPF0506 domain-containing protein)
- nssp-78 (Accessory protein 7b;Zf-C5HC2 domain-containing protein)
- oig-5 (Ig-like domain-containing protein)
- pfk-1.1 (ATP-dependent 6-phosphofructokinase 1)
- rab-3 (Ras-related protein Rab-3)
- rhgf-1 (Guanine nucleotide exchange factor)
- ric-4 (Synaptosomal-associated protein)
- sax-7 (Fibronectin type-III domain-containing protein;Neuroglian)
- snn-1 (ATP-grasp domain-containing protein)
- sod-4 (Extracellular superoxide dismutase;Superoxide dismutase)
- sphr-1 (G-protein coupled receptors family 1 profile domain-containing protein)
- T01C1.4 (Ovule protein)
- T10B5.4 (N-acetyltransferase domain-containing protein;aralkylamine N-acetyltransferase)
- T28D9.1 (uncharacterized protein)
- tba-1 (Tubulin alpha chain)
- tpan-1 (Antitoxin)
- tsp-7 (Tetraspanin)
- twk-29 (Potassium channel domain-containing protein)
- twk-48 (Potassium channel domain-containing protein)
- twk-49 (Potassium channel domain-containing protein)
- twk-7 (TWiK family of potassium channels protein 7)
- unc-1 (Band 7 domain-containing protein;Protein unc-1)
- unc-104 (Kinesin-like protein unc-104)
- unc-115 (Actin-binding lim zn-finger protein limatin involved in axon guidance)
- unc-13 (Phorbol ester/diacylglycerol-binding protein unc-13;Protein kinase C)
- unc-18 (Acetylcholine regulator unc-18)
- unc-69 (Short coiled-coil protein;Short coiled-coil protein homolog)
- unc-76 (MitMem_reg domain-containing protein;UNC-76)
- unc-77 (Sodium leak channel NALCN)
- unc-80 (Protein unc-80)
- unc-9 (Innexin;Innexin unc-9)
- W05H12.1 (Activin_recp domain-containing protein)
- Y119C1B.3 (Transmembrane protein 26)
- Y53F4B.12 (Amino acid permease/ SLC12A domain-containing protein)
- Y53F4B.51 (uncharacterized protein)
- Y54E2A.10 (uncharacterized protein)
- Y55B1BR.6 (Ovule protein)
- zag-1 (Zinc finger E-box-binding homeobox protein zag-1)
- ZC155.2 (Histone H2A/H2B/H3 domain-containing protein)
- ZK1067.4 (Transmembrane protein 151 homolog)
- ZK757.2 (uncharacterized protein)
- ZK792.7 (Calcineurin-like phosphoesterase domain-containing protein;Inner membrane protein)

Genes expressed here: enriched, WBPaper00061340; WBPaper00066550 (42):
aex-3, AH9.6, B0563.18, C11H1.7, C26D10.6, C44H4.6, calm-1, ccb-2, cdh-1, cest-26, cha-1, cutl-19, dmsr-4, dmsr-5, F26F12.3, F36H9.7, far-1, feh-1, gar-3, glb-22, H35B03.1, H43I07.4, hot-1, ida-1, kpc-1,
ncs-3, nlp-15, nrsn-1, nssp-70, pgal-1, pghm-1, rbm-25, sng-1, snt-4, T14B4.8, T23F2.3, tlp-1, tol-1, twk-39, unc-2, vab-23, Y97E10C.1

Genes expressed here: enriched, WBPaper00061340; WBPaper00061651; WBPaper00066550 (33):
F45E1.1 snt-1 F02A9.1 twk-30 mfsd-6 tag-180 lron-14 ttbk-7 nrx-1 ben-1 F47D12.3 sto-6 W02C12.2 unc-41 jnk-1 F08D12.12 F08F3.1 F43C9.2 zyx-1 msa-1 ZC581.3 madd-4 C06E7.2 K09E4.4 twk-43
ztf-26 nlp-9 gbb-2 T19C4.5 nlp-21 mig-1 C13A2.12 nanp-1

Genes expressed here: enriched, WBPaper00061651 (117):
ncs-2 H06I04.6 tpi-1 ipgm-1 ftt-2 gsa-1 fat-1 rho-1 zip-2 rgef-1 VM106R.1 ND4 dhs-17 ppk-2 H11E01.3 F40A3.4 R05C11.4 odr-2 cmd-1 lin-42 tos-1 mtq-2 ubh-1 W05B5.1 ND6
mvk-1 hil-2 pck-1 rig-3 mtch-1 pgk-1 rpl-37.2 mdt-26 twf-2 aldo-1 dmsr-7 T24F1.4 F07H5.5 zig-8 ldh-1 glb-18 myrf-1 hex-1 twk-35 cal-2 tag-89 linc-7 R01H2.7 din-1 pcca-1
K09F6.15 soap-1 cnb-1 npr-37 drap-1 enol-1 C45G9.8 mdh-1 his-71 cpd-2 vab-8 his-72 kin-2 soem-1 pccb-1 F38B6.17 marc-5 clp-1 unc-64 cap-2 lgc-57 hmg-1.1 F54G2.1 unc-82 vdac-1
gpd-2 Y43F8B.2 hil-3 rplp-0 rig-6 R107.5 C30E1.9 tbb-2 nsf-1 zig-1 lntl-1 lin-15A unc-44 his-24 oaz-1 MTCE.7 blos-2 F19C6.2 cah-3 rilp-1 tmc-1 Y39E4B.6 spc-1 mec-12 lep-5
F55C12.4 gdi-1 anc-1 flp-9 par-1 T04C9.1 acly-1 spk-1 ssu-2 txt-13 aqp-7 C53C7.5 F38B6.2 chdp-1 unc-70 arrd-22 lin-15B

Genes expressed here: enriched, WBPaper00061651; WBPaper00066550 (22):
Y46H3C.7, gar-2, unc-54, ZK622.5, snb-1, dmsr-2, mca-3, C02B10.3, hot-6, T28D6.5, lron-3, F52A8.3, M03F8.6, DH11.5, hsp-70, nlp-71, syg-2, gpb-1, eat-6, sup-1, F35A5.8, tba-2

Genes expressed here: enriched, WBPaper00066550 (99):
- dop-3 (Dopamine receptor 3)
- linc-76 (ncRNA)
- lin-2 (Protein lin-2)
- ercc-1 (ERCC1-like central domain-containing protein)
- ZK381.44 (ncRNA)
- F36G3.2 (GNAT family N-acetyltransferase)
- rfip-1 (FIP-RBD domain-containing protein)
- C18A11.1 (Activator of Hsp90 ATPase homolog 1-like protein)
- mec-1 (BPTI/Kunitz inhibitor domain-containing protein;CRE-MEC-1 protein;Papilin)
- lelo-2 (Major facilitator superfamily (MFS) profile domain-containing protein)
- C09G1.4 (uncharacterized protein)
- gem-4 (Nicotinic receptor-associated protein 1)
- T23G4.2 (Lon proteolytic domain-containing protein)
- pugs-6 (BPTI/Kunitz inhibitor domain-containing protein)
- C35B1.2 (Mediator complex subunit 15;SWIM-type domain-containing protein;UBX domain-containing protein)
- kvs-1 (BTB domain-containing protein)
- F35H12.1 (Schwannomin interacting protein 1 C-terminal domain-containing protein)
- let-756 (Protein let-756)
- egl-10 (Regulator of G-protein signaling egl-10)
- T05H10.8 (peroxiredoxin-like family protein)
- slo-2 (RCK N-terminal domain-containing protein)
- wnk-1 (Serine/threonine-protein kinase WNK)
- zmp-4 (Hemopexin;Peptidase metallopeptidase domain-containing protein)
- ZK622.4 (LIM zinc-binding domain-containing protein)
- R04E5.8 (ATP-dependent RNA helicase RhlE;JmjC domain-containing protein)
- Y53F4B.45 (ncRNA)
- F08G5.19 (ncRNA)
- aakg-2 (CBS domain-containing protein)
- kvs-2 (BTB domain-containing protein)
- pha-1 (F-box domain-containing protein;FTH domain-containing protein)
- cal-5 (EF-hand domain-containing protein)
- gnrr-4 (G-protein coupled receptors family 1 profile domain-containing protein)
- R07G3.8 (CYRIA/CYRIB Rac1 binding domain-containing protein)
- F58E6.11 (uncharacterized protein)
- pak-1 (Serine/threonine-protein kinase pak-1)
- dpy-22 (Mediator of RNA polymerase II transcription subunit 12)
- aqp-2 (Aquaporin-9)
- K09F5.6 (Protein tincar)
- ndnf-1 (Protein NDNF C-terminal domain-containing protein)
- tsp-9 (Tetraspanin)
- fbxc-41 (pseudo)
- egl-3 (Neuroendocrine convertase 2)
- F49E2.5 (Nucleolar protein 16;Translation initiation factor IF-2)
- somi-1 (Zinc finger protein somi-1)
- poml-2 (Arylesterase)
- sym-3 (C2 NT-type domain-containing protein)
- pqn-52 (DUF1080 domain-containing protein)
- drn-1 (GTP-binding protein drn-1)
- pll-1 (Phosphoinositide phospholipase C)
- frpr-19 (G-protein coupled receptors family 1 profile domain-containing protein)
- clec-184 (C-type lectin domain-containing protein)
- lgc-49 (Ligand-Gated ion Channel)
- K02A2.5 (uncharacterized protein)
- C09G5.13 (DUF19 domain-containing protein)
- ubc-1 (Ubiquitin-conjugating enzyme E2 1)
- Y46D2A.1 (CUB_2 domain-containing protein)
- hsp-25 (SHSP domain-containing protein)
- F32B5.2 (Glycoprotein)
- lec-2 (32 kDa GBP;Galectin)
- rfc-1 (Replication factor C subunit 1)
- prk-1 (Serine/threonine-protein kinase 1)
- F13E9.11 (uncharacterized protein)
- T13H5.1 (Receptor-type tyrosine-protein phosphatase kappa;Receptor-type tyrosine-protein phosphatase mu;protein-tyrosine-phosphatase)
- T03G6.3 (Ectonucleotide pyrophosphatase/phosphodiesterase family member 6)
- unc-68 (Ryanodine receptor)
- T20B3.14 (Neuropeptide-Like Protein)
- cal-8 (EF-hand domain-containing protein)
- nca-2 (Ion transport domain-containing protein)
- gcy-12 (Receptor-type guanylate cyclase gcy-12)
- hsp-90 (Heat shock protein 90)
- clh-2 (Chloride channel protein)
- ZK1320.13 (Purkinje cell protein 4-like protein 1)
- bug-1 (EGF-like domain-containing protein)
- F43G6.4 (uncharacterized protein)
- istr-1 (IST1 homolog)
- twk-40 (Potassium channel domain-containing protein)
- ztf-14 (C2H2-type domain-containing protein)
- C14A11.5 (Death domain-containing protein)
- peli-1 (Protein pellino)
- kcc-2 (K+/Cl-Cotransporter)
- C15H9.9 (Protein sleepless)
- C01G5.25 (uncharacterized protein)
- vab-9 (Transmembrane protein 47)
- F58H1.5 (Conserved plasma membrane protein)
- ccep-135 (uncharacterized protein)
- F14B6.2 (Lactamase_B domain-containing protein)
- E01G4.3 (uncharacterized protein)
- glb-7 (Globin domain-containing protein)
- trhr-1 (Thyrotropin-releasing hormone receptor)
- acr-17 (AcetylCholine Receptor;Neur_chan_memb domain-containing protein)
- W02B8.1 (uncharacterized protein)
- zig-10 (Ig-like domain-containing protein)
- ncam-1 (NCAM (neural cell adhesion molecule) homolog)
- C47E8.3 (G-protein coupled receptors family 1 profile domain-containing protein)
- twk-18 (TWiK family of potassium channels protein 18)
- F32B5.6 (BTB domain-containing protein;MIF4G domain-containing protein)
- F11D5.1 (PH domain-containing protein;uncharacterized protein)
- B0361.4 (globin)
- hmg-1.2 (High mobility group protein 1.2)

Structure: DB5
Ventral cord motor neurons, innervate dorsal muscles
Identifier: WBbt:0004842
Parent terms: is a DB neuron; is a ventral cord neuron
